Abnormality of subcutaneous fat tissue (HP:0001001)
Homo sapiens, Enrichr library Human Phenotype Ontology

Set type: genes associated with a phenotype
Resource: http://www.human-phenotype-ontology.org/

Genes (17):
PTF1A, FH, ERCC4, LMNA, MEN1, PTEN, GTF2H5, RBM28, PPARG, FBN1, ERCC2, TGFB1, SLC2A2, PHGDH, PMM2, ERCC3, PPP1R3A
